jejunum
Homo sapiens, Harmonizome dataset GeneRIF Biological Term Annotations

The section of the small intestine that comprises the first two fifths beyond the duodenum and that is larger, thicker-walled, and more vascular and has more circular folds than the ileum. (BRENDA Tissue and Enzyme Source Ontology, BTO_0000657)

Set type: biological term
Association: gene-biological term associations from literature-supported statements describing functions of genes
Measurement: association by literature curation

Genes (17):
TFF3, IGF2, ANO1, KCNH2, HDAC1, HDAC2, SCN5A, UGT1A1, ATP7A, GCG, ABCB1, AGTR2, UGT1A10, NOS1, IGF1, ESR1, LEP
